microRNA: hsa-miR-532-3p
Species: Homo sapiens
Database: DIANA-TarBase v9

Targets supported by Chimeric fragments (1):
GAN

Targets supported by HITS-CLIP (172):
PFKP PLEC SRC SLC11A2 DERL1 VSNL1 SRGAP3 NFX1 GJA5 STK25 RC3H2 NMT2 HSD3B7 KBTBD8 PAK5 NFIX ARIH1 CCNJ AMBRA1 GNAL GRIA1 MTMR9 MGMT TCERG1 PPP1R12A
TMX2-CTNND1 GNAI1 SLC32A1 FAM217B PTPRF NR1D2 DENND6B PLXNA4 NUAK1 KPNA6 ARL8B ADGRA3 ENSG00000264058 IPO7 NUDT3 PPP2R2B FLNC GAS6 CTNNA2 CCT7 ARHGAP20 ASB6 AFF4 WAC DDX5
ZBED4 LAMB1 ARFGEF3 SH3KBP1 YWHAG MRPL24 UBE3A UBE2D1 UQCC1 JADE2 KIAA0930 MAPK14 RAB9A IVNS1ABP BTBD9 SLC22A17 SEMA6B TRPM4 AZGP1 GAK UCHL1 OXCT1 ENSG00000266953 WASF2 SEPTIN9
PPIF BBX TTC7B SLC4A10 GABBR2 AZIN2 OSBPL6 ANKRD12 MCOLN1 LONP2 PCDH7 DYNC1H1 TET3 SNX2 GRIA4 ITSN2 DNMT3A DUS1L HUWE1 SRF SPTBN1 ELF3 CIRBP RND3 NKIRAS1
SLC22A15 TRIM24 ADGRL1 FOXJ3 LRP1 CSF3 NOS1 AHCYL1 MAP4 ENSG00000282034 TAFA2 ARL1 RIMKLB PTPN13 MARCHF6 SMARCE1 PNPT1 PIP4K2A CTNND1 HNRNPH2 ATP2B3 NUP155 SUGP1 TEAD1 CBLB
TSC22D1 CREBBP LTA4H DYNLL2 PTK2B TMEM242 CHGB FSD1L FBXW4 ZMYND8 ST7L SEZ6L BBS7 XPO7 AGPAT3 HK1 KLHL3 MRFAP1L1 KCNV1 PCSK2 NISCH LENG8 GPI UBL3 GHITM
ERBIN IGF1R ADH5 SRCAP ARHGEF7 ADCY6 RETREG1 CALD1 STRN3 SIN3B POLR1F KMT5B ALCAM ARFGEF1 EMSY TOPBP1 EPDR1 PCNP TOP2A ICE1 PLXNA2 HIVEP2

Targets supported by HITS-CLIP, PAR-CLIP (7):
MRFAP1, GRB2, EIF3A, CPT1A, LAP3, EI24, CANX

Targets supported by HITS-CLIP, qCLASH (1):
- HMGA2 (high mobility group AT-hook 2)

Targets supported by PAR-CLIP (108):
- ACBD3 (acyl-CoA binding domain containing 3)
- ACO1 (aconitase 1)
- ACVR2B (activin A receptor type 2B)
- ADGB (androglobin)
- AGO4 (argonaute RISC component 4)
- ARF6 (ARF GTPase 6)
- ARRDC3 (arrestin domain containing 3)
- ATXN1L (ataxin 1 like)
- BAZ2A (bromodomain adjacent to zinc finger domain 2A)
- BCL11A (BCL11 transcription factor A)
- BPNT2 (3'(2'), 5'-bisphosphate nucleotidase 2)
- BRD8 (bromodomain containing 8)
- CALR (calreticulin)
- CCNT1 (cyclin T1)
- CD55 (CD55 molecule (Cromer blood group))
- CDC50A (cell division cycle 50 P4-ATPase accessory subunit A)
- CENPO (centromere protein O)
- CHD2 (chromodomain helicase DNA binding protein 2)
- CORO1A (coronin 1A)
- CRK (CRK proto-oncogene, adaptor protein)
- CTDSPL2 (CTD small phosphatase like 2)
- DDX24 (DEAD-box helicase 24)
- DENND5B (DENN domain containing 5B)
- DEPDC1 (DEP domain containing 1)
- DNAJA3 (DnaJ heat shock protein family (Hsp40) member A3)
- DUSP23 (dual specificity phosphatase 23)
- EIF3C (eukaryotic translation initiation factor 3 subunit C)
- EIF4A2 (eukaryotic translation initiation factor 4A2)
- EIF4G1 (eukaryotic translation initiation factor 4 gamma 1)
- EIF4G2 (eukaryotic translation initiation factor 4 gamma 2)
- EPRS1 (glutamyl-prolyl-tRNA synthetase 1)
- ETF1 (eukaryotic translation termination factor 1)
- FAM53B (family with sequence similarity 53 member B)
- FBXO11 (F-box protein 11)
- FBXW2 (F-box and WD repeat domain containing 2)
- FKBP1C (FKBP prolyl isomerase family member 1C)
- FTO (FTO alpha-ketoglutarate dependent dioxygenase)
- G3BP1 (G3BP stress granule assembly factor 1)
- GRIN3B (glutamate ionotropic receptor NMDA type subunit 3B)
- H1-4 (H1.4 linker histone, cluster member)
- HDGF (heparin binding growth factor)
- HECTD1 (HECT domain E3 ubiquitin protein ligase 1)
- INPP5A (inositol polyphosphate-5-phosphatase A)
- INTS14 (integrator complex subunit 14)
- KIAA0232 (KIAA0232)
- KMT2D (lysine methyltransferase 2D)
- LATS1 (large tumor suppressor kinase 1)
- LGR4 (leucine rich repeat containing G protein-coupled receptor 4)
- LMO4 (LIM domain only 4)
- LOC128125822 (uncharacterized LOC128125822)
- LRP6 (LDL receptor related protein 6)
- LSM14A (LSM14A mRNA processing body assembly factor)
- MAP3K14 (mitogen-activated protein kinase kinase kinase 14)
- MAU2 (MAU2 sister chromatid cohesion factor)
- MBD6 (methyl-CpG binding domain protein 6)
- MIMS1 (mitochondrial inner membrane structural 1)
- MT-ND4 (mitochondrially encoded NADH dehydrogenase 4)
- MYLIP (myosin regulatory light chain interacting protein)
- NAP1L1 (nucleosome assembly protein 1 like 1)
- NPTN (neuroplastin)
- NUP205 (nucleoporin 205)
- OIP5 (Opa interacting protein 5)
- PAFAH1B2 (platelet activating factor acetylhydrolase 1b catalytic subunit 2)
- PDXDC1 (pyridoxal dependent decarboxylase domain containing 1)
- PEDS1 (plasmanylethanolamine desaturase 1)
- PHLPP2 (PH domain and leucine rich repeat protein phosphatase 2)
- PKM (pyruvate kinase M1/2)
- PLK1 (polo like kinase 1)
- POLD1 (DNA polymerase delta 1, catalytic subunit)
- PPP1CC (protein phosphatase 1 catalytic subunit gamma)
- PSMB5 (proteasome 20S subunit beta 5)
- PSMD1 (proteasome 26S subunit, non-ATPase 1)
- PSME4 (proteasome activator subunit 4)
- PTPN12 (protein tyrosine phosphatase non-receptor type 12)
- PYGL (glycogen phosphorylase L)
- RAD21 (RAD21 cohesin complex component)
- RASGRP3 (RAS guanyl releasing protein 3)
- RSRP1 (arginine and serine rich protein 1)
- SAMD12 (sterile alpha motif domain containing 12)
- SCD (stearoyl-CoA desaturase)
- SEC22A (SEC22 homolog A, vesicle trafficking protein)
- SLC20A1 (solute carrier family 20 member 1)
- SLC35H1 (solute carrier family 35 member H1)
- SMAD2 (SMAD family member 2)
- SMG1 (SMG1 nonsense mediated mRNA decay associated PI3K related kinase)
- SOAT1 (sterol O-acyltransferase 1)
- SP1 (Sp1 transcription factor)
- SPRED1 (sprouty related EVH1 domain containing 1)
- SREK1 (splicing regulatory glutamic acid and lysine rich protein 1)
- SRRM1 (serine and arginine repetitive matrix 1)
- STAU1 (staufen double-stranded RNA binding protein 1)
- STMP1 (short transmembrane mitochondrial protein 1)
- TFAP2E (transcription factor AP-2 epsilon)
- THOC2 (THO complex subunit 2)
- TIMP3 (TIMP metallopeptidase inhibitor 3)
- TMED7 (transmembrane p24 trafficking protein 7)
- TMEM123 (transmembrane protein 123)
- TNK2 (tyrosine kinase non receptor 2)
- TNRC6B (trinucleotide repeat containing adaptor 6B)
- TRAPPC1 (trafficking protein particle complex subunit 1)
- TUBA1A (tubulin alpha 1a)
- TYMS (thymidylate synthetase)
- UBE2R2 (ubiquitin conjugating enzyme E2 R2)
- UBQLN1 (ubiquilin 1)
- VCP (valosin containing protein)
- ZBTB5 (zinc finger and BTB domain containing 5)
- ZFAT (zinc finger and AT-hook domain containing)
- ZFYVE21 (zinc finger FYVE-type containing 21)

Targets supported by qCLASH (18):
ATP5MC3 NCLN MEX3A H2BC12 PGGT1B GABARAPL1 LAPTM4A AKAP12 GRSF1 IER5L VHL NFE2L1 RBBP7 TMEM256-PLSCR3 CASTOR2 MED13L TENT4B PGM1
